# abnormal negative regulation of mitotic DNA replication initiation during cellular response to DNA damage

Organism: Schizosaccharomyces pombe
Source: PomBase single-locus phenotype annotations

A regulation phenotype observed in the vegetative growth phase of the life cycle in which negative regulation of the initiation of mitotic DNA replication is abnormal during a cellular response to DNA damage. May result in re-replication of all or part of the genome.

Genes whose perturbation gives this phenotype (1):
- cds1 (replication checkpoint kinase cds1): cds1delta (deletion, Other) PMID:28806726

Identifier: FYPO:0006241
Synonyms: abnormal negative regulation of mitotic DNA replication initiation during cellular response to DNA damage during vegetative growth
Parent terms: is a abnormal negative regulation of mitotic DNA replication initiation
